Curated Gene Ontology annotations of one organism
Evidence codes: IDA direct assay

defense response to bacterium (biological process, GO:0042742)
- P86163 (L-amino-acid oxidase): involved in, IDA PMID:10758276; involved in, IDA

positive regulation of erythrocyte aggregation (biological process, GO:0034120)
- C0HK25 (Lectin ADEL): involved in, IDA PMID:28150103

L-amino-acid oxidase activity (molecular function, GO:0001716)
- P86163: enables, IDA

N-acetylgalactosamine binding (molecular function, GO:0046871)
- C0HK25: NOT enables, IDA PMID:28150103

galactose binding (molecular function, GO:0005534)
- C0HK25: enables, IDA PMID:28150103

galactoside binding (molecular function, GO:0016936)
- C0HK25: enables, IDA PMID:28150103

galacturonate binding (molecular function, GO:0048032)
- C0HK25: enables, IDA PMID:28150103

lactose binding (molecular function, GO:0030395)
- C0HK25: enables, IDA PMID:28150103

melibiose binding (molecular function, GO:1903777)
- C0HK25: enables, IDA PMID:28150103

extracellular region (cellular component, GO:0005576)
- P86163: located in, IDA PMID:10758276; located in, IDA; located in, IDA PMID:16354780

Organism: Aplysia dactylomela
